Oncogenic Osteomalacia
Homo sapiens, Harmonizome dataset DisGeNET Gene-Disease Associations

Link: https://www.disgenet.org/browser/0/1/0/C1274103
Set type: disease
Association: gene-disease associations curated from genetic association studies
Measurement: genetic association by data aggregation from genome-wide association and other genetic association studies

Genes (22):
- MCPH1 (microcephalin 1)
- PTEN (phosphatase and tensin homolog)
- RAPGEF5 (Rap guanine nucleotide exchange factor 5)
- FGFR1 (fibroblast growth factor receptor 1)
- SFRP1 (secreted frizzled related protein 1)
- CTSC (cathepsin C)
- FRZB (frizzled related protein)
- FGF23 (fibroblast growth factor 23)
- SST (somatostatin)
- SFRP4 (secreted frizzled related protein 4)
- MEPE (matrix extracellular phosphoglycoprotein)
- PLXNA2 (plexin A2)
- MCAT (malonyl-CoA-acyl carrier protein transacylase)
- FN1 (fibronectin 1)
- SLC16A1 (solute carrier family 16 member 1)
- PHEX (phosphate regulating endopeptidase X-linked)
- DMP1 (dentin matrix acidic phosphoprotein 1)
- RHBDF2 (rhomboid 5 homolog 2)
- FGF7 (fibroblast growth factor 7)
- ALB (albumin)
- PTH (parathyroid hormone)
- NCKAP1L (NCK associated protein 1 like)
